GO term: establishment of protein localization
Species: Caenorhabditis elegans
Database: Gene Ontology annotations
Description: The directed movement of a protein to a specific location.
Identifier: GO:0045184
Synonyms: establishment of protein localisation; protein positioning; protein recruitment
Parent terms: is a establishment of localization
Child terms with annotated genes: protein targeting (55); protein transport (232); establishment of protein localization to extracellular region (14); establishment of protein localization to organelle (120); establishment of protein localization to membrane (72)
Aspect: biological process
Evidence codes: IDA direct assay; IMP mutant phenotype

Genes annotated directly (4):
- ced-1 (Cell death abnormality protein 1): involved in, IDA PMID:16740477
- knl-1 (Outer kinetochore KNL1 complex subunit knl-1): involved in, IDA PMID:18765790; IMP PMID:18936247
- air-2 (Aurora/IPL1-related protein kinase 2): involved in, IMP PMID:11050384
- dyf-11 (TRAF3-interacting protein 1): involved in, IMP PMID:18369462

Further genes annotated to more specific terms (295):
xpo-2, vps-36, lst-4, cogc-2, dnj-21, sec-61.A, apa-2, F42A6.6, warf-1, Y94A7B.11, F53A3.7, vps-35, xpo-1, prx-2, sec-23, C34C12.8, arl-8, ima-2, npp-2, F32B4.2, vps-26, apm-1, vps-24, sec-61.B, npp-15,
tomm-40, popl-7, snap-29, tbc-13, lin-2, daf-18, aps-3, snap-1, tmyb-1, prx-5, cdc-48.1, sec-24.1, prx-6, vps-33.2, ekl-6, imb-2, arl-5, tin-44, ggtb-1, srpa-72, srpr-1.2, rab-6.1, dhhc-4, syx-6, syx-7,
R186.3, prx-1, ima-3, haf-1, arf-6, F38A1.8, scpl-4, syx-17, C01F1.6, tmed-3, rab-18, rbg-2, vps-11, par-5, dpy-23, ubql-1, F44A2.13, tfg-1, syx-3, C32D5.11, spe-10, apg-1, rab-8, unc-76, romo-1,
lron-7, sar-1, nsf-1, prx-13, npp-13, Y57G11C.33, F56B3.11, aps-2, vps-15, vps-33.1, mom-1, daf-28, prx-10, mig-14, bcs-1, mtx-2, timm-17B.2, T03F1.12, prx-3, stam-1, dhhc-6, npp-3, sel-9, phaf-1, dhhc-11,
arf-1, dhhc-7, rab-28, tomm-20, sec-15, istr-1, npp-4, C37C3.12, snpn-1, ran-4, K10B2.4, vps-37, lmp-1, Y62E10A.20, C26C6.9, gop-3, ran-1, sly-1, npp-16, spe-39, rbf-1, unc-119, sec-61.G, daf-2, akir-1,
let-413, mspn-1, trak-1, tmed-10, srpa-68, lmp-2, npp-19, copg-1, unc-10, spcs-1, arf-5, emc-5, wrb-1, npp-8, hrg-9, copb-2, hcp-3, oxa-1, cee-1, chc-1, apb-3, npp-14, vps-8, rab-19, emc-6,
emc-3, dsc-4, prx-19, lin-10, tomm-70, ifta-2, asna-1, syx-4, tmed-13, spe-21, rab-14, tram-1, vps-22, F45G2.8, scc-2, vti-1, Y47G6A.18, syx-5, doxa-1, C47G2.3, npp-5, spcs-2, unc-64, prx-12, glo-1,
F26F4.9, unc-101, gdi-1, ran-5, asps-1, apt-9, sec-62, sec-24.2, fcho-1, apd-3, timm-17B.1, copz-1, icd-2, Y43F8C.7, tmed-1, dhhc-3, apb-1, dhhc-10, emc-2, ego-2, vps-25, CD4.11, did-2, uncp-18, dkf-2,
tmed-12, npp-1, imb-3, emc-1, uso-1, rab-21, trap-3, ccd-5, ima-1, tsg-101, F25H2.4, C56E6.2, unc-112, num-1, npp-20, scm-1, sand-1, timm-23, ehbp-1, rab-6.2, hcp-4, Y116A8C.10, rab-1, vps-41, Y59A8B.25,
srpr-1.1, der-2, hsp-90, arc-1, npp-10, npp-7, E03H4.8, imb-1, ccdc-47, dhhc-2, syx-16, Y69A2AR.16, tomm-7, Y54E10BR.2, mtx-1, clic-1, dhhc-8, F21D5.7, spcs-3, copa-1, aps-1, unc-18, F37F2.2, vps-45, tmed-4,
apm-3, sgt-1, rep-1, aip-1, arl-1, vps-16, tomm-22, srpr-3, prx-14, syx-2, npp-11, cox-18, vps-28, C01A2.4, ZK512.4, hrg-10, rab-5, lonp-2, npp-6, R06F6.8, Y54G2A.18, F25G6.9, R12B2.2, Y59A8B.8, F54C8.7,
tsr-1, C34D4.4, trpp-3, cdc-48.2, F53B2.5, dhhc-1, Y57G11C.22, dnj-29, F10D7.5, cogc-3, mon-2, srpr-2.2, vps-2, F23F1.5, xpo-7, arl-6, dhhc-12, F25G6.8, dhhc-9, copb-1
